# Moyamoya Disease 6 with Achalasia

Organism: Homo sapiens
Source: Rat Genome Database disease ontology annotations
Evidence codes: IAGP association of genotype and phenotype

Genes annotated directly (1):
- GUCY1A1 (guanylate cyclase 1 soluble subunit alpha 1): IAGP from ClinVar; IAGP from OMIM; IAGP from ClinVar PMID:25741868

Identifier: DOID:9007087
Synonyms: GUCY1A1-RELATED CONDITION; MOYAMOYA 6 WITH ACHALASIA; Moyamoya disease 6 with or without achalasia; MYMY6
Parent terms: is a Moyamoya disease; is a achalasia
